# TIGD7 (tigger transposable element derived 7)

Organism: Homo sapiens
Source: ChEA3 tissue library, upper GI
Content: genes co-expressed with the factor in samples of this tissue

Co-expressed genes (300):
RPL34P21, AC009965.1, RP5-1136G2.1, SPDYE20P, RP11-136C24.1, AP000620.1, RPL9P5, IPO7P2, SNRPGP8, KB-1683C8.1, ETAA1, RP1-182O16.1, ASPRV1, RPL35P3, RP11-467M13.3, PRR32, GRAPL, KLHL4, CFAP77, KIF26B, DPP10, KCND1, TMEM74, RGS7BP, BANK1,
RP11-388B24.4, GABRG2, ING2, GAPDHP73, TPBG, SLC39A3, BCHE, RP11-380G5.3, RPS18P9, CLEC4D, ISOC1, KLHL31, GPR20, SERPINE2, LRRC57, METTL15P1, RP11-444E17.6, ID2, RHEX, KRTAP9-6, TEX15, MEX3A, RNASEH2A, ADAMTS6, AC068137.13,
CSF2, RP5-1052I5.2, RP3-393P12.1, AC079807.3, PTCD3, STAG3L3, PCMTD2, ABCC6P1, RPL21P1, EEF1B2P2, POLD3, QSER1, CEP68, EFHC2, DPF1, HEXIM2, PCDH20, OR6C1, KCNK2, RPS4XP10, TRMT112P3, CIPC, SLC2A7, CLN6, MED11,
PPIAP22, NXF1, HTRA3, GFRA1, ZSCAN31, CTD-2410N18.1, KCTD9P1, LINGO4, CH17-60O17.11, IGHVII-44-2D, TMEM201, TOR1AIP1, RP4-665N4.4, CC2D2A, CTD-2165H16.3, C20orf96, RP11-229P13.27, PAK1IP1, CEP57, PELO, CCDC178, RP11-402J6.3, RP11-4M23.4, SLC35A1, KIT,
FAHD2A, APOBEC4, ZFP3, GUCY1A2, ZNF189, PBX3, AC074141.1, GGCX, RPL7P10, AC083873.4, HNRNPCP1, F8A1, OGA, DPY19L2P1, PRKCQ, PABPC4L, AKAP7, NPIPP1, MTND4P13, ADRB3, LIN7A, ASLP1, RP11-369G6.2, POLE2, SGCD,
ACADM, CTD-2528L19.3, TYW1, CPLX4, FAM76B, RP11-290L7.5, DEK, AC008280.1, RP11-644F5.17, LGSN, RPL7P31, KCTD1, ANKRD30BP3, ZNF271P, RP11-1134I14.2, SIX4, NR3C2, CYP3A51P, STAG3L4, WDR87, RAD51AP1, PRPF4, FTH1P23, GDNF, FBN2,
RP11-422P24.9, OR7E36P, PFKFB1, RASGEF1C, TMEM203, TRIP6, GAS2L1P2, KLF2P1, OR7E109P, POU3F1, PHAX, OTX2, MTND3P22, SMG7, CD40LG, DORIP1, CLTRN, IQGAP2, TBCB, ORC5, RP11-218F4.2, PWWP3B, RP11-113A11.1, CD6, RP11-255H23.2,
VCAN, SOX8, ZNF521, RGS4, RP13-104F24.3, PPIAP11, OXR1, COX6A1P2, BMPR1A, COL19A1, H3-3A, CNTNAP4, RP11-278C7.1, COX6B1, LRRC58, IPCEF1, DAOA, IL18BP, CD34, KHDC4, ADAMTS18, KIF4B, QTRT1, ANP32E, RP1-152L7.8,
HSP90AB6P, RP11-231P20.6, EEF1A1P25, ACHE, PTS, RP3-509L4.3, ANKRD50, GS1-541M1.2, RP11-293G6__B.8, GAB1, PIPOX, SIRT4, EFS, PRR13P2, DLL4, RPS29P6, AL513523.1, AL513523.2, LIN7B, AC005776.1, RPS3AP33, WDR72, SPG21, KIF24, WDR47,
CH25H, RIMS2, DEDD, TMSB15A, AC018463.4, RP11-467L13.5, AFG3L2P1, SUMO2, FSD1L, ZNRF2P1, ARFIP1, CCDC74BP1, CNTNAP5, AC092610.12, SLC35G5, CST8, AC004692.5, TRIR, SNX8, ANP32BP3, TENM1, MED6, HIVEP1, STARD3NL, AC254952.1,
ALG9, TLE4, NLRP11, CTD-2192J16.17, FAM9B, RPL23AP12, PDZRN3, CCNA1, METTL5, NAXE, GPX1P2, TNN, COG6, TREML4, FNDC3A, FNTA, TRNAU1AP, E2F7, OARD1, PPP1R15A, TCEANC, CDH18, AC062022.1, CIR1P1, AC110299.5,
SNRPE, ST3GAL3, TXNL4B, ZNF534, ZNHIT2, TMEM163, TBC1D9, CMTM8, PFN4, TXNDC2, NSUN5P2, MARK4, CHTF18, CPAMD8, PHOSPHO2, RP11-20O24.1, ZBTB10, DENR, MPPED2, FBXO3, RPL12P14, RP4-706A16.3, STK33P1, RP11-330L19.2, RBL1
